Transcription factor: E2f2 (E2F transcription factor 2)
Species: Mus musculus
Database: TransmiR v3, literature

Activated microRNAs (1):
- mmu-let-7a-1: PMID 24240124
